# Highly expressed in Small intestinal epithelial cell

Organism: Homo sapiens
Source: miEAA, Cellular miRNAome Highly expressed mature

microRNAs (11):
- hsa-miR-26a-5p
- hsa-miR-92a-3p
- hsa-miR-148a-3p
- hsa-miR-182-5p
- hsa-miR-22-3p
- hsa-miR-30d-5p
- hsa-miR-371a-5p
- hsa-miR-372-3p
- hsa-miR-192-5p
- hsa-miR-21-5p
- hsa-miR-27a-3p
